Organism: Homo sapiens
Source: Harmonizome dataset GeneRIF Biological Term Annotations
Set type: biological term
Association: gene-biological term associations from literature-supported statements describing functions of genes
Measurement: association by literature curation

Genes (189):
ADA ADIPOQ AGER AGT AHSG ALPL ANGPT2 ANPEP ANXA2 APCDD1 AZGP1 BCL6B BIRC5 BRAF BSG C4B CA9 CADM1 CALB2 CALCA CCL2 CCL5 CCN2 CCN3 CCN5
CD34 CD44 CD74 CDH1 CDKN2A CDX2 CEACAM1 CHI3L1 CR1 CST3 CSTP1 CTNNA1 CTNNB1 CTNND1 CTSK CTSL CTSS CX3CL1 CXCL10 CXCL8 CYP19A1 CYP2C9 DKK3 DLEC1 DLGAP5
DNMT1 DRD2 EDNRA EGFR ELN EN2 ENDOG EPCAM ERBB2 FABP3 FAS FASN FGF2 FGFR3 FOLH1 FOLR1 FOXP3 GHRL GLP1R GNLY GRN HAVCR1 HAVCR2 HGF HLA-G
HPSE HULC ID2 IDH1 IFNG IGFBP1 IGFBP3 IL17RA IL6 INSL4 ITGB3 KRAS KRT18 KRT20 LCN2 LEP LIN7C LNPEP LYPD3 LYPD5 MAPK3 MBL2 MET MGMT MIR106B
MIR122 MIR135B MIR145 MIR155 MIR16-1 MIR17 MIR196A1 MIR199A1 MIR205 MIR20A MIR21 MIR214 MIR221 MIR223 MIR29A MIR30D MIR542 MIR601 MIR628 MIR760 MIRLET7A1 MLH1 MMP2 MMP9 MTA1
MUC1 MYLK NFAT5 NID2 NOD1 NOD2 NOS3 NPPB OSMR PDPN PLAUR PLSCR1 PODXL PRDX3 PRKCA PRKCI PROCR PRSS2 PTGDS PTGS2 PTTG1 RASSF1 RHCE RHD RHOB
RNPEP ROS1 RRM2 S100A7 SCGB2A1 SCGB2A2 SDC1 SERPINB5 SFRP2 SIGLEC1 SMAD3 SMAD7 SMARCA4 SMARCAL1 SPART SPP1 ST14 STAG2 TERC TERT TFPI2 TGFB1 TGM1 TLE1 TMEFF2
TNF TNFRSF8 TP53 TTR TWIST1 UPK1B VAPA VEGFA VIM VWF WT1 XPO4 XRCC1 XRCC4

Set: noninvasive
